# meiotic recombination checkpoint signaling

Organism: Candida dubliniensis CD36
Source: Gene Ontology annotations
Aspect: biological process
Evidence codes: IEA electronic annotation

A signaling process that contributes to a meiotic recombination checkpoint, that acts during late prophase I (pachytene) and prevents segregation of homologous chromosomes until recombination is completed, ensuring proper distribution of the genetic material to the gametes.

Genes annotated directly (1):
- MEC1 (protein kinase): acts upstream of or within, IEA

Identifier: GO:0051598
Synonyms: meiotic recombination checkpoint; pachytene checkpoint; signal transduction involved in meiotic recombination checkpoint
Parent terms: is a meiotic cell cycle checkpoint signaling; is a negative regulation of meiotic nuclear division
